potassium:chloride symporter activity (GO:0015379)
Rattus norvegicus, miEAA, GO Annotations indirect mature

microRNAs (1):
- rno-miR-92a-3p
